Organism: Homo sapiens
Source: Human Phenotype Ontology gene annotations

Genes with this phenotype in their diseases (3):
- ADAMTS10 (ADAM metallopeptidase with thrombospondin type 1 motif 10): Weill-Marchesani syndrome 1 (OMIM:277600)
- LONP1 (lon peptidase 1, mitochondrial): CODAS syndrome (OMIM:600373)
- FBN1 (fibrillin 1): Weill-Marchesani syndrome 2, dominant (OMIM:608328)

Phenotype: Broad skull
Increased width of the skull.
Identifier: HP:0002682
Synonyms: Broad cranium; Increased width of cranium; Increased width of skull; Wide cranium; Wide skull
Parent terms: is a Abnormal calvaria morphology
